Organism: Homo sapiens
Source: Harmonizome dataset TISSUES Text-mining Tissue Protein Expression Evidence Scores
Set type: tissue
Association: protein-tissue associations from automated text-mining of biomedical literature
Measurement: association by text-mining

Genes (605):
ITLN2, GAL3ST4, GAL3ST3, AKIRIN2, LCT, LGR5, SLC3A1, NAXE, PLA2G4C, SI, SLC30A5, SPRR2A, RETNLB, ST3GAL4, MS4A3, ALDH4A1, MUC3A, SLC39A4, AQP10, ALPG, ALPL, ALPP, LYPLA1, CD79A, ITGAE,
NHERF1, ANPEP, CCL20, DNAH8, ADH7, SLC2A2, SLC28A1, GAL3ST1, CGN, HAMP, SFRP5, SLC30A1, SLC6A7, AKR7A2, STING1, HEPH, APOB, GOT2, BMI1, SLC3A2, DCLK1, VANGL2, ALPI, SOX9, ADRA2C,
AFDN, LAP3, AGR2, MAVS, ABCG5, NHERF2, GAST, ITLN1, SLC40A1, PPP1R9B, TRAC, ABCG8, MSH3, ABCC6, SLC15A1, CSN1S1, HFE, MTTP, AQP8, AQP7, MIP, RBP2, CYBRD1, REG3A, ACP3,
CDX1, CLDN1, FABP6, SLC9A3, CLDN7, APOA4, ARG2, ST8SIA2, CALCOCO2, NPC1L1, DDC, TF, SLC16A1, ISG15, SLC11A2, CYP3A4, MIF, TREH, TFRC, MYO1A, HJV, DPP4, CBS, TFR2, MYO5B,
FABP2, SFRP2, CDX2, S100G, SLC2A5, LPA, STX2, CCL13, ABCC2, SLC39A5, PYY, SLC1A5, CFTR, ABCC3, FABP1, RETN, GLS, ABCB1, CDH1, FTH1, SLC6A19, PCNA, FTL, CBLIF, SLC30A4,
CP, TRPV6, GLS2, MUC2, SCARB1, NEUROG3, LTF, SLC10A2, BBS2, OCLN, CD99, ADRA2A, SLC27A4, SLC5A11, DGAT1, TFF3, ATP7A, ABCA1, DSG1, OGDH, DPT, VIP, COMT, IL1B, ODC1,
GCG, TLR4, NR1H4, PREP, HNF1A, APOA1, ABCG2, INS, STX1A, TJP1, ALB, NECTIN1, SLC60A2, TMPRSS15, SLC51B, TPM3, SLC39A1, SLC46A1, SLC51A, RBP1, PNLIP, PPIG, TNF, BAX, CALM3,
CALM2, CALM1, TCN2, MUC12, SLC26A3, GUCY2C, VDR, SAR1B, ASL, PDZK1, CD36, MOGAT2, SLC5A1, IL6, SLC26A6, ERN2, SACK1H, GNAT3, DGAT2, RNF112, CASP3, MUC17, APC, EFR3B, EXOSC1,
CEL, GATA4, LYZ, TAP1, PLS1, GATA5, SOAT2, SCARB2, CLDN4, MGAM, TTC7A, FCGRT, NOD2, APOC3, TICAM2, STX3, NPR1, ASS1, TLR5, OTC, ELF3, CD4, ACE2, TMPRSS6, CALB1,
SAA1, EGFR, SLCO1B1, SLCO2B1, ENPEP, SST, SLC39A14, IGF1, SREBF2, EZR, SORBS2, SSUH2, MYO1B, TGFB1, ANXA2, ACSL5, SLC22A1, LEP, ISX, OAT, CBL, CXCL8, EEA1, VAMP7, ANXA13,
LGALS4, DZIP1L, RNASEH2A, SLC6A4, OVCH1, PYCR1, HNF4A, SLFN12, CCK, GATA6, PIGR, MYO6, SLC23A1, SLC36A1, HNF1B, HMGCR, PPARG, ABCB11, ATOH1, PPARA, G6PC1, DNTT, SLC34A2, EIF2A, ADGRD1,
SOD2, MRPS7, GGT1, GOSR1, ABCB4, DCHS2, SLC2A7, TCN1, PTGS2, SLCO1B3, RAB11A, NOTCH1, ATOX1, TRPV5, MUC5B, IL15, SLC16A10, MYO7B, SAP30L, CUBN, RPSA, PPARGC1B, AKT1, ARFRP1, RDH11,
SLC39A8, NFKBIA, GANAB, FASLG, CLPX, ANGPT4, PCSK9, NOS2, HLA-DRB1, CLPP, NR5A2, NR1H3, ATP7B, CSHL1, LMBR1L, HK1, FAM3D, GLP2R, CHGA, APOBEC1, GSTA1, GCC2, SLC28A2, HTR3E, SKIC3,
GRP, TGM2, AMY2A, IL11, LPAR5, SLC13A2, CLDN15, CDHR2, EID2B, SPINT2, DEFA6, SNX1, CDKN1A, CSTL1, SLC6A14, REG1B, SNX18, PDIA3, B3GAT2, LGALS2, MMP26, CAT, CD44, SLC25A16, TMBIM4,
SRC, PCSK5, SLC5A4, KRT18, MGAT1, SPINK4, SLC25A15, FN1, FFAR2, ACTG1, SDC1, GCC1, CLK1, PTH, KRT8, NDFIP2, DEFB4A, SLC7A8, MYLK, GANC, MYD88, ABCC11, JUN, CLCA2, ARHGEF4,
KLF4, GLB1, VNN1, NTS, NR1I2, ZG16, ICAM1, KCNMA1, B4GALT4, DECR1, SLC35A2, RAB8A, GSTA2, CCND1, APOE, KCNJ15, TNFRSF1A, HIBCH, SPDEF, DNM2, TLR2, MEP1A, LIN54, SULT1A2, TSPO,
ABCC1, LDLR, UGT1A1, GSTA3, UBQLN3, F2RL1, TJP3, HSPA4, ABCC12, GSTA4, PKLR, YAP1, SULT1B1, CA2, PRODH, ACTB, CAB39, PARD3B, ALG6, FURIN, ABCC4, LALBA, SULT4A1, DDI2, SGK1,
PRNP, CTSC, MUC13, TMF1, VIL1, CLPS, MOGAT3, KHK, GP2, TAC1, MMUT, GPX4, MPO, JAG2, STAT1, CLCA1, ANGPTL4, SDR9C7, MUC4, CLDN8, SREBF1, ARPP21, CYP1A1, ANKS1B, UGT1A7,
PKM, ATP8B1, MICA, SH3BP5, EPO, HLA-B, FOS, UGT1A8, TP53, ADSL, PDX1, INSR, CXCL5, GPX5, MME, UGT1A10, LY96, GNA13, FOXP3, SLC10A1, IHH, SGK3, ATP1A4, JUP, MMP28,
SIGIRR, MTOR, GPX1, HTR3A, OLFM4, TMEM38A, ABCC13, MAPK14, MKI67, CCT7, WNT3A, HMGB1, PLCB2, SLC22A5, RCCD1, SLC1A4, CWC15, GADD45GIP1, RFX6, NPC2, CALR, SLC5A12, SCGB2A1, TBK1, IGF2,
USH1C, RPLP1, MMP7, CDC42, H4C9, H4C12, H4C11, H4C1, H4C5, H4C4, H4C15, H4C2, H4C3, H4C6, H4C8, H4C14, H4C13, H4C16, SULT1C2, SAP30, SULT1A1, IDH2, SLC2A1, STC1, ATP11A,
SDK1, SERPINA1, MAPK8, TLR9, NAALADL1, C3, RIGI, RGMB, PCSK7, MDH2, HSPA1A, GSR, ACTA1, ITGB1, TOLLIP, GIP, ABCC5, FOLR1, PITRM1, RPGR, EIF2AK3, BLK, DEFA5, ANXA5, NPY,
AQP3, UBE2D1, SLC30A2, HIBADH, GLP1R, CYP7A1, TSLP, PRF1, PLIN3, FADS1, KRT20, ANXA4, NR3C1, PRB2, COG8, ABCG1, APOA2, CHMP4B, ABCB9, LEPR, MUC6, NUCB1, CA7, CXADR, CLEC7A,
PAWR, PLA2G1B, GOSR2, IDH3G, CPS1, STAT3, GAA, COX17, KLRC3, UGT1A5, MLN, ACBD3, HSD11B1, GPT2, UGT1A4, PARP1, STOM, CASP8, SLC22A13, P4HB, GLUL, SPP1, NDFIP1, NAALAD2, GRIP1,
SLC34A1, IDH3A, ADHFE1, ROR2, CYP2C9

Set: small intestine epithelium
